# PD137327

Organism: Homo sapiens
Source: Probes & Drugs

Targets (4):
- FGFR1 (fibroblast growth factor receptor 1): covalent; biochemical pActivity 8.97
- FGFR2 (fibroblast growth factor receptor 2): covalent; biochemical pActivity 9.08
- FGFR3 (fibroblast growth factor receptor 3): covalent; biochemical pActivity 8.27
- FGFR4 (fibroblast growth factor receptor 4): covalent; biochemical pActivity 7.16
